Set: NUP88
Species: Homo sapiens
Database: Harmonizome dataset NURSA Protein-Protein Interactions
Description: nucleoporin 88kDa. The nuclear pore complex is a massive structure that extends across the nuclear envelope, forming a gateway that regulates the flow of macromolecules between the nucleus and the cytoplasm. Nucleoporins, a family of 50 to 100 proteins, are the main components of the nuclear pore complex in eukaryotic cells. The protein encoded by this gene belongs to the nucleoporin family and is associated with the oncogenic nucleoporin CAN/Nup214 in a dynamic subcomplex. This protein is also overexpressed in a large number of malignant neoplasms and precancerous dysplasias. [provided by RefSeq, Jul 2008] (NCBI Entrez Gene Database, 4927)
Link: http://www.ncbi.nlm.nih.gov/gene/4927
Set type: interacting protein
Association: protein-protein associations by co-occurrence of proteins in complexes recovered using IP-MS
Measurement: protein complex by immuno-precipitation followed by mass spectrometry

Genes (1):
NUP214
